ACER3 (Homo sapiens): relations recorded in MSigDB transcription factor motif sets

ACER3 has its expression controlled by CUX1; EGR1; EGR2; EGR3; RFX1; RXRB; SP1.